Set: PMC7551039 F1
Species: Homo sapiens
Database: Enrichr library PFOCR Pathways 2023
Study: PMC7551039
Set type: genes read from a pathway figure of a published paper
Resource: https://pfocr.wikipathways.org/

Genes (10):
APC, BTLA, CD28, CD4, CTLA4, LAG3, PLP2, PVR, TIGIT, ZAP70
